afp
Homo sapiens, Harmonizome dataset GeneRIF Biological Term Annotations

alpha-fetoprotein. This gene encodes alpha-fetoprotein, a major plasma protein produced by the yolk sac and the liver during fetal life. Alpha-fetoprotein expression in adults is often associated with hepatoma or teratoma. However, hereditary persistance of alpha-fetoprotein may also be found in individuals with no obvious pathology. The protein is thought to be the fetal counterpart of serum albumin, and the alpha-fetoprotein and albumin genes are present in tandem in the same transcriptional orientation on chromosome 4. Alpha-fetoprotein is found in monomeric as well as dimeric and trimeric forms, and binds copper, nickel, fatty acids and bilirubin. The level of alpha-fetoprotein in amniotic fluid is used to measure renal loss of protein to screen for spina bifida and anencephaly. [provided by RefSeq, Jul 2008] (NCBI Entrez Gene Database, 174)

Set type: biological term
Association: gene-biological term associations from literature-supported statements describing functions of genes
Measurement: association by literature curation

Genes (35):
AFP AKT1 ALPP APC AREG CCL20 CEACAM5 CEBPA CHKA DKK1 DKK3 EPCAM F2 GJA1 GPBAR1 GPC3 IGF1 LHX4 MACC1 MIR29A MUC16 NEWENTRY PIK3CA PTGS2 RND3
SALL4 SLC5A5 SPP1 TNFRSF12A TP53 TP73 TRIM26 VEGFA YAP1 ZHX2
